Organism: Homo sapiens
Source: DSigDB
Evidence: PubChem bioassay activity

Targets (14):
- CBFB (core-binding factor subunit beta)
- KLK7 (kallikrein related peptidase 7)
- CYP2D6 (cytochrome P450 family 2 subfamily D member 6 (gene/pseudogene)): Potency 3.9811 uM
- PSMD14 (proteasome 26S subunit, non-ATPase 14)
- PREPL (prolyl endopeptidase like)
- MAP4K2 (mitogen-activated protein kinase kinase kinase kinase 2)
- ATAD5 (ATPase family AAA domain containing 5): Potency 9.2 uM
- SLC5A7 (solute carrier family 5 member 7)
- IL1B (interleukin 1 beta)
- RUNX1 (RUNX family transcription factor 1)
- CYP1A2 (cytochrome P450 family 1 subfamily A member 2)
- AHR (aryl hydrocarbon receptor)
- TDP1 (tyrosyl-DNA phosphodiesterase 1): Potency 18.3564 uM
- HTT (huntingtin): Potency 15.8489 uM

Compound: harmaline
